Blood-cd8-positive, Alpha-Beta Cytokine Secreting Effector T Cell
Homo sapiens, Enrichr library Tabula Sapiens

Set type: marker genes of a cell type
Resource: https://tabula-sapiens-portal.ds.czbiohub.org/

Genes (100):
ARL4C B2M BTG1 CALM1 CCL5 CYBA DDX5 EEF1A1 EIF1 FAU FOS FTH1 FTL GNLY H1-4 H3-3B HBA2 HLA-A HLA-E JUN MT-ATP6 MT-CO1 MT-CO2 MT-CO3 MT-CYB
MT-ND1 MT-ND2 MT-ND3 MT-ND4 MT-ND5 NACA NKG7 PFN1 PTMA PTPRC RPL10A RPL11 RPL12 RPL13A RPL14 RPL15 RPL18 RPL18A RPL19 RPL21 RPL23A RPL26 RPL27A RPL28 RPL29
RPL3 RPL30 RPL32 RPL34 RPL35A RPL36 RPL37 RPL37A RPL39 RPL41 RPL5 RPL6 RPL7A RPL8 RPL9 RPLP1 RPLP2 RPS11 RPS13 RPS14 RPS15 RPS15A RPS16 RPS18 RPS19
RPS2 RPS21 RPS23 RPS24 RPS27 RPS27A RPS28 RPS29 RPS3 RPS3A RPS4X RPS6 RPS7 RPS8 RPS9 RPSA S100A8 S100A9 SH3BGRL3 TMSB10 TMSB4X TPT1 TSC22D3 TXNIP UBA52
